Organism: Homo sapiens
Source: Enrichr library Rummagene signatures
Set type: gene sets mined from supplementary tables of open-access papers
Resource: https://rummagene.com/

Labelled up (125):
- ADAM9 (ADAM metallopeptidase domain 9)
- AGA (aspartylglucosaminidase)
- AIMP1 (aminoacyl tRNA synthetase complex interacting multifunctional protein 1)
- ANG (angiogenin)
- ANXA1 (annexin A1)
- ANXA2 (annexin A2)
- ANXA2P2 (annexin A2 pseudogene 2)
- ASAH1 (N-acylsphingosine amidohydrolase 1)
- ASGR1 (asialoglycoprotein receptor 1)
- ATG5 (autophagy related 5)
- ATRN (attractin)
- C1QBP (complement C1q binding protein)
- C3 (complement C3)
- CALU (calumenin)
- CCNL1 (cyclin L1)
- CD14 (CD14 molecule)
- CD160 (CD160 molecule)
- CD163 (CD163 molecule)
- CD44 (CD44 molecule (IN blood group))
- CD48 (CD48 molecule)
- CEP57 (centrosomal protein 57)
- CFD (complement factor D)
- CHPF2 (chondroitin polymerizing factor 2)
- CHST7 (carbohydrate sulfotransferase 7)
- CLEC11A (C-type lectin domain containing 11A)
- CMPK1 (cytidine/uridine monophosphate kinase 1)
- CNPY2 (canopy FGF signaling regulator 2)
- CPVL (carboxypeptidase vitellogenic like)
- CREG1 (cellular repressor of E1A stimulated genes 1)
- CSF1R (colony stimulating factor 1 receptor)
- CTSC (cathepsin C)
- CTSH (cathepsin H)
- CTSS (cathepsin S)
- CXCL1 (C-X-C motif chemokine ligand 1)
- CXCL2 (C-X-C motif chemokine ligand 2)
- CXCL3 (C-X-C motif chemokine ligand 3)
- DHX29 (DExH-box helicase 29)
- DNAJB9 (DnaJ heat shock protein family (Hsp40) member B9)
- DSE (dermatan sulfate epimerase)
- EBAG9 (estrogen receptor binding site associated antigen 9)
- ENDOG (endonuclease G)
- EREG (epiregulin)
- ERP29 (endoplasmic reticulum protein 29)
- FABP5 (fatty acid binding protein 5)
- FABP5P3 (fatty acid binding protein 5 pseudogene 3)
- FBN2 (fibrillin 2)
- FCN1 (ficolin 1)
- FCN2 (ficolin 2)
- FKBP2 (FKBP prolyl isomerase 2)
- GALNT1 (polypeptide N-acetylgalactosaminyltransferase 1)
- GM2A (ganglioside GM2 activator)
- GNS (glucosamine (N-acetyl)-6-sulfatase)
- GOLM1 (golgi membrane protein 1)
- GRN (granulin precursor)
- GUSB (glucuronidase beta)
- GZMA (granzyme A)
- GZMB (granzyme B)
- GZMH (granzyme H)
- GZMK (granzyme K)
- HBEGF (heparin binding EGF like growth factor)
- HEG1 (heart development protein with EGF like domains 1)
- HMGB1 (high mobility group box 1)
- HMGB2 (high mobility group box 2)
- HNRNPA2B1 (heterogeneous nuclear ribonucleoprotein A2/B1)
- HS2ST1 (heparan sulfate 2-O-sulfotransferase 1)
- HSP90B1 (heat shock protein 90 beta family member 1)
- HSP90B2P (heat shock protein 90 beta family member 2, pseudogene)
- HSPA13 (heat shock protein family A (Hsp70) member 13)
- HSPA5 (heat shock protein family A (Hsp70) member 5)
- IGFBP7 (insulin like growth factor binding protein 7)
- IL13RA1 (interleukin 13 receptor subunit alpha 1)
- IL15 (interleukin 15)
- IL6ST (interleukin 6 cytokine family signal transducer)
- IL7 (interleukin 7)
- IRAK3 (interleukin 1 receptor associated kinase 3)
- ITGA4 (integrin subunit alpha 4)
- ITGAL (integrin subunit alpha L)
- KRT10 (keratin 10)
- LGALS1 (galectin 1)
- LIPA (lipase A, lysosomal acid type)
- LRP1 (LDL receptor related protein 1)
- LY96 (lymphocyte antigen 96)
- MGAT4A (alpha-1,3-mannosyl-glycoprotein 4-beta-N-acetylglucosaminyltransferase A)
- MRPL35 (mitochondrial ribosomal protein L35)
- MRPS22 (mitochondrial ribosomal protein S22)
- MTHFD2 (methylenetetrahydrofolate dehydrogenase (NADP+ dependent) 2, methenyltetrahydrofolate cyclohydrolase)
- NDUFB5 (NADH:ubiquinone oxidoreductase subunit B5)
- NID1 (nidogen 1)
- NLRP3 (NLR family pyrin domain containing 3)
- NME3 (NME/NM23 nucleoside diphosphate kinase 3)
- NUCB2 (nucleobindin 2)
- P4HA1 (prolyl 4-hydroxylase subunit alpha 1)
- PDGFC (platelet derived growth factor C)
- PDIA3 (protein disulfide isomerase family A member 3)
- PDIA6 (protein disulfide isomerase family A member 6)
- PHB1 (prohibitin 1)
- PIBF1 (progesterone immunomodulatory binding factor 1)
- PIGK (phosphatidylinositol glycan anchor biosynthesis class K)
- PLA2G7 (phospholipase A2 group VII)
- PLAUR (plasminogen activator, urokinase receptor)
- PPIB (peptidylprolyl isomerase B)
- PRDX4 (peroxiredoxin 4)
- PRNP (prion protein (Kanno blood group))
- PSAP (prosaposin)
- PTX3 (pentraxin 3)
- RCN2 (reticulocalbin 2)
- RETN (resistin)
- RNASE2 (ribonuclease A family member 2)
- RNASE3 (ribonuclease A family member 3)
- RNASE4 (ribonuclease A family member 4)
- RNASE6 (ribonuclease A family member 6)
- S100A8 (S100 calcium binding protein A8)
- SDF2L1 (stromal cell derived factor 2 like 1)
- SDHB (succinate dehydrogenase complex iron sulfur subunit B)
- SIL1 (SIL1 nucleotide exchange factor)
- SMPDL3A (sphingomyelin phosphodiesterase acid like 3A)
- TFRC (transferrin receptor)
- TGFBI (transforming growth factor beta induced)
- THBS1 (thrombospondin 1)
- TPP1 (tripeptidyl peptidase 1)
- TXN (thioredoxin)
- VCAN (versican)
- VEGFA (vascular endothelial growth factor A)
- XCL1 (X-C motif chemokine ligand 1)
- XCL2 (X-C motif chemokine ligand 2)

Gene list: PMC7327976-mmc3.xlsx-up In ESRD-Symbol
Study: PMC7327976
